susceptibility to natural killer cell mediated cytotoxicity
Homo sapiens, Gene Ontology annotations

The process of causing a cell to become susceptible to natural killer cell mediated cytotoxicity.

Identifier: GO:0042271
Synonyms: susceptibility to natural killer cell mediated cell death; susceptibility to natural killer cell mediated cell killing; susceptibility to NK cell mediated cell death; susceptibility to NK cell mediated cell killing; susceptibility to NK cell mediated cytolysis; susceptibility to NK cell mediated cytotoxicity
Parent terms: is a positive regulation of natural killer cell mediated cytotoxicity
Aspect: biological process
Evidence codes: IBA biological aspect of ancestor; IDA direct assay; IEA electronic annotation; IMP mutant phenotype; ISS sequence or structural similarity

Genes annotated directly (3):
- CADM1 (cell adhesion molecule 1): involved in, IDA PMID:15811952; IBA; IEA; ISS PMID:12826663
- NECTIN2 (nectin cell adhesion molecule 2): involved in, IMP PMID:12913096; IEA
- PVR (PVR cell adhesion molecule): involved in, IMP PMID:12913096; IEA
